# positive regulation of base-excision repair

Organism: Xenopus tropicalis
Source: Gene Ontology annotations
Aspect: biological process
Evidence codes: IBA biological aspect of ancestor

Any process that activates or increases the frequency, rate or extent of base-excision repair.

Genes annotated directly (1):
- fam168a (family with sequence similarity 168 member A): involved in, IBA

Identifier: GO:1905053
Synonyms: positive regulation of BER; up regulation of base-excision repair; up regulation of BER; up-regulation of base-excision repair; up-regulation of BER; upregulation of base-excision repair
Parent terms: is a positive regulation of DNA repair; is a regulation of base-excision repair
Regulates: positively regulates base-excision repair
